MGI Mammalian Phenotype 2017
Organism: Mus musculus
Source: Enrichr
Each entry lists genes associated with a phenotype.

Kitl, Snai2, Ets1, Sox10 (MP:0000370 head blaze)
Ngfr, Shh, Ctnnb1, Cask, Ift27, Edar (MP:0000378 absent hair follicles)
Rela, Asl, Ift27, Raf1 (MP:0000380 small hair follicles)
Scd1, Cux1, Dsg4 (MP:0000381 enlarged hair follicles)
Rela, Scd1, Adam17, C8ORF44-SGK3, Lrig1, Sfn, Dsg4, Mysm1 (MP:0000384 distorted hair follicle pattern)
C8ORF44-SGK3, Gfra2, Gfra1 (MP:0000392 accelerated hair follicle regression)
Bcl2, Sox10, Tyr, Lyst (MP:0000394 absent hair follicle melanin granules)
Eda, Foxe1, Egfr, Tgm3 (MP:0000396 increased curvature of hairs)
Eda, Sox2, Nsdhl, Krt27, Fgf5 (MP:0000397 abnormal guard hair morphology)
Tmem79, Tyr, Edar (MP:0000411 shiny fur)
Rai1, Recql4, Cyp51, Wdr19, Mks1, Gli3 (MP:0000413 polyphalangy)
Oca2, a, Htr2c, Mcoln3, Tyr, Atp7a (MP:0000421 mottled coat)
Msx2, Trp53, Gsdma3 (MP:0000423 delayed hair regrowth)
Gnptab, Ctnnb1, Prickle1 (MP:0000447 flattened snout)
Cbs, Gja1, Prrx1, Kmt2a, Pax7, Cask, Egfr, Mks1 (MP:0000448 pointed snout)
Gtf2i, Tbx15, Mmp2 (MP:0000449 broad nasal bridge)
Shh, Csnk2a1, Foxi3 (MP:0000453 absent mouth)
Fgf18, Zic3, Tcof1, Ift140, Fuz, Sox11 (MP:0000457 maxilla hypoplasia)
Slc9a3, Krt4, Rab25 (MP:0000466 esophageal epithelium hyperplasia)
Kdf1, Sharpin, Krt5, Krt4, Keap1, Itgb4, Slc4a2, Egfr (MP:0000468 abnormal esophageal epithelium morphology)
Lmna, Fzd4, Sox2 (MP:0000469 abnormal esophageal squamous epithelium morphology)
Ercc5, Igf2bp1, Foxl1, Nkx2-3 (MP:0000478 delayed intestine development)
Cited2, Prrx1, Kat6a, Chd7 (MP:0000486 abnormal pulmonary trunk morphology)
Abcb1b, Was, Pik3cd, Tcra, Foxp3, Il2 (MP:0000491 crypts of Lieberkuhn abscesses)
Gucy1b1, Smad4, Kit, Slc9a8, Cdx2, Il2rg, Runx3 (MP:0000494 abnormal cecum morphology)
P2ry4, Foxl1, Hoxa5 (MP:0000501 abnormal digestive secretion)
Slc9a3, Foxi1, Gpr4, Slc12a7, Slc4a4, Slc4a5, Slc26a7, Rhcg (MP:0000525 renal tubular acidosis)
Slc14a2, Ptgis, Ccn3, Pecam1 (MP:0000532 kidney vascular congestion)
Efnb2, Nmnat2, Nog, Fgfr2 (MP:0000537 abnormal urethra morphology)
Sgpl1, Itgb4, Ppt2, Aga, Ahr, Lamc2, Htr3a, Esr2 (MP:0000540 abnormal urinary bladder urothelium morphology)
Lefty2, Lefty1, Dnah11, Ccdc40, Cfc1 (MP:0000542 left-sided isomerism)
Grip1, Fgf10, Ptpn6, Wnt3, Fgfr2 (MP:0000549 absent limbs)
Hotair, Rdh10, Fgf10, Sp8, Rspo2, Gli3, Tfap2a (MP:0000553 absent radius)
Shh, Wnt3a, Fgf10, TP63 (MP:0000557 absent hindlimb)
Wnt5a, Sp8, TP63 (MP:0000561 adactyly)
Fgf9, Cyp51, Lmx1a, Smoc1, Irf6, Fgfr3, Fgfr2 (MP:0000566 synostosis)
Wdr19, Tmem107, Zbtb16, Lrp4, Dkk1 (MP:0000568 ectopic digits)
Errfi1, En1, Ctnnb1, Krt9, Ptch1, Plcg2, Krt10 (MP:0000574 abnormal foot pad morphology)
Grip1, Smoc1, Tcirg1, Fkbp8, Pitx1, Frem2, Atp7a (MP:0000576 clubfoot)
Ngfr, Ctsk, Lamc2, Ptpn6 (MP:0000578 ulcerated paws)
